Organism: Danio rerio
Source: FishEnrichr library GO Biological Process 2018
Set type: genes annotated to a Gene Ontology biological process

Genes (9):
- ddb2 (damage specific DNA binding protein 2)
- bmi1b (BMI1 proto-oncogene, polycomb ring finger b)
- pcgf6 (polycomb group ring finger 6)
- bmi1a (BMI1 proto-oncogene, polycomb ring finger a)
- pcgf5a (polycomb group ring finger 5a)
- pcgf5b (polycomb group ring finger 5b)
- rnf2 (ring finger protein 2)
- pcgf1 (polycomb group ring finger 1)
- rnf168 (ring finger protein 168)

Gene set: histone H2A monoubiquitination (GO:0035518)
